endoplasmic reticulum membrane (GO:0005789) (part 1 of 2)
Homo sapiens, miEAA, GO Annotations indirect mature

microRNAs (2377):
hsa-miR-4742-3p, hsa-miR-3664-3p, hsa-miR-5007-3p, hsa-miR-6790-3p, hsa-miR-125a-5p, hsa-miR-4772-5p, hsa-miR-323b-3p, hsa-miR-4674, hsa-miR-361-3p, hsa-miR-6788-3p, hsa-miR-4699-3p, hsa-let-7a-3p, hsa-miR-3192-3p, hsa-miR-3198, hsa-miR-3618, hsa-miR-6501-5p, hsa-miR-584-3p, hsa-miR-3692-5p, hsa-miR-6895-3p, hsa-miR-3910, hsa-miR-585-3p, hsa-miR-455-5p, hsa-miR-3928-3p, hsa-miR-134-3p, hsa-miR-3973,
hsa-miR-6830-5p, hsa-miR-296-3p, hsa-miR-4301, hsa-miR-4728-5p, hsa-miR-548d-5p, hsa-miR-128-2-5p, hsa-miR-3161, hsa-miR-106a-5p, hsa-miR-6749-5p, hsa-miR-4701-3p, hsa-miR-4999-5p, hsa-miR-193a-3p, hsa-miR-7153-5p, hsa-miR-505-5p, hsa-miR-665, hsa-miR-626, hsa-miR-7154-5p, hsa-miR-4769-3p, hsa-miR-379-5p, hsa-miR-150-3p, hsa-miR-152-5p, hsa-miR-27b-5p, hsa-miR-6798-3p, hsa-miR-922, hsa-miR-586,
hsa-miR-3143, hsa-miR-4759, hsa-miR-4665-3p, hsa-miR-8079, hsa-miR-4484, hsa-miR-4323, hsa-miR-4288, hsa-miR-6079, hsa-miR-520c-5p, hsa-miR-3619-5p, hsa-miR-6129, hsa-miR-668-3p, hsa-miR-6754-5p, hsa-miR-4487, hsa-miR-6511a-3p, hsa-miR-4634, hsa-miR-526b-5p, hsa-miR-192-3p, hsa-miR-3657, hsa-miR-130b-3p, hsa-miR-215-5p, hsa-miR-424-3p, hsa-miR-514b-3p, hsa-miR-20a-3p, hsa-miR-4732-3p,
hsa-miR-6830-3p, hsa-miR-525-5p, hsa-miR-3124-3p, hsa-miR-6795-5p, hsa-let-7e-3p, hsa-miR-4763-5p, hsa-miR-6728-3p, hsa-miR-3688-3p, hsa-miR-367-3p, hsa-miR-4779, hsa-miR-6722-3p, hsa-miR-6721-5p, hsa-miR-6861-5p, hsa-miR-31-3p, hsa-miR-4281, hsa-miR-641, hsa-miR-1299, hsa-miR-302b-5p, hsa-miR-4716-5p, hsa-miR-564, hsa-miR-660-5p, hsa-miR-1321, hsa-miR-6742-5p, hsa-miR-134-5p, hsa-miR-516b-5p,
hsa-miR-570-3p, hsa-miR-519d-3p, hsa-miR-3190-5p, hsa-miR-548ac, hsa-miR-6715b-3p, hsa-miR-6880-5p, hsa-miR-23a-5p, hsa-miR-7106-5p, hsa-miR-3926, hsa-miR-7977, hsa-miR-597-5p, hsa-miR-6128, hsa-miR-500b-3p, hsa-miR-431-5p, hsa-miR-592, hsa-miR-10a-3p, hsa-miR-125b-1-3p, hsa-miR-520f-3p, hsa-miR-6859-5p, hsa-miR-513b-5p, hsa-miR-4799-3p, hsa-miR-6748-5p, hsa-miR-519a-3p, hsa-miR-4722-5p, hsa-miR-4751,
hsa-miR-4766-3p, hsa-miR-516a-3p, hsa-miR-520c-3p, hsa-miR-887-3p, hsa-miR-1251-3p, hsa-miR-6089, hsa-miR-302c-3p, hsa-miR-6735-5p, hsa-miR-562, hsa-miR-1284, hsa-miR-28-5p, hsa-miR-1273h-3p, hsa-miR-485-5p, hsa-miR-6889-3p, hsa-miR-4999-3p, hsa-miR-3925-5p, hsa-miR-7151-5p, hsa-miR-541-5p, hsa-miR-4501, hsa-miR-3074-5p, hsa-miR-6802-5p, hsa-miR-4492, hsa-miR-3667-5p, hsa-miR-223-5p, hsa-miR-6823-5p,
hsa-miR-3202, hsa-miR-1229-3p, hsa-miR-186-5p, hsa-miR-3613-5p, hsa-miR-548ap-3p, hsa-miR-4524b-3p, hsa-miR-656-3p, hsa-miR-6795-3p, hsa-miR-2113, hsa-miR-3129-5p, hsa-miR-4514, hsa-miR-3916, hsa-miR-345-3p, hsa-miR-4709-3p, hsa-miR-6132, hsa-miR-451b, hsa-miR-3123, hsa-miR-6868-3p, hsa-miR-380-5p, hsa-miR-1206, hsa-miR-3175, hsa-miR-6784-3p, hsa-miR-581, hsa-miR-429, hsa-miR-33a-3p,
hsa-miR-455-3p, hsa-miR-6893-3p, hsa-miR-3136-5p, hsa-miR-4264, hsa-miR-3924, hsa-miR-548l, hsa-miR-10b-3p, hsa-miR-605-3p, hsa-miR-6505-3p, hsa-miR-4309, hsa-miR-557, hsa-miR-5572, hsa-miR-8075, hsa-miR-8065, hsa-miR-6853-3p, hsa-miR-4650-5p, hsa-miR-4716-3p, hsa-miR-675-5p, hsa-miR-4483, hsa-miR-302f, hsa-miR-2681-5p, hsa-miR-3617-3p, hsa-miR-6829-3p, hsa-miR-128-1-5p, hsa-miR-378a-5p,
hsa-miR-135a-3p, hsa-miR-6766-3p, hsa-miR-8069, hsa-miR-1277-5p, hsa-miR-6853-5p, hsa-miR-363-3p, hsa-miR-202-5p, hsa-miR-1228-5p, hsa-miR-523-5p, hsa-miR-216b-3p, hsa-miR-4694-5p, hsa-miR-4772-3p, hsa-miR-2278, hsa-miR-92a-3p, hsa-miR-1271-3p, hsa-miR-7111-3p, hsa-miR-939-5p, hsa-miR-520d-3p, hsa-miR-331-3p, hsa-miR-7157-5p, hsa-miR-345-5p, hsa-miR-452-5p, hsa-miR-4465, hsa-miR-6761-5p, hsa-miR-4661-3p,
hsa-miR-6888-5p, hsa-miR-6746-5p, hsa-miR-378f, hsa-miR-379-3p, hsa-miR-5191, hsa-miR-3157-5p, hsa-miR-335-5p, hsa-miR-3688-5p, hsa-miR-500a-5p, hsa-miR-100-3p, hsa-miR-548n, hsa-miR-515-5p, hsa-miR-548q, hsa-miR-448, hsa-miR-4750-3p, hsa-miR-4530, hsa-miR-3714, hsa-miR-432-3p, hsa-miR-3163, hsa-miR-4477b, hsa-miR-524-5p, hsa-miR-663b, hsa-miR-4667-3p, hsa-miR-193a-5p, hsa-miR-4638-5p,
hsa-miR-4438, hsa-miR-92a-1-5p, hsa-miR-326, hsa-miR-6754-3p, hsa-miR-875-3p, hsa-miR-3194-5p, hsa-miR-6804-5p, hsa-miR-623, hsa-miR-4520-3p, hsa-miR-4508, hsa-miR-1282, hsa-miR-6856-5p, hsa-miR-4757-5p, hsa-miR-4267, hsa-miR-194-3p, hsa-miR-6791-5p, hsa-miR-4662a-3p, hsa-miR-6822-3p, hsa-miR-324-3p, hsa-miR-297, hsa-miR-6819-5p, hsa-miR-6733-5p, hsa-miR-4454, hsa-miR-6810-3p, hsa-miR-4257,
hsa-miR-6077, hsa-miR-5579-3p, hsa-miR-4743-3p, hsa-miR-4278, hsa-miR-520h, hsa-miR-7154-3p, hsa-miR-4640-5p, hsa-miR-6734-5p, hsa-miR-766-3p, hsa-miR-129-1-3p, hsa-miR-205-5p, hsa-miR-6780a-3p, hsa-miR-765, hsa-miR-6866-3p, hsa-miR-6800-3p, hsa-miR-548m, hsa-miR-146b-3p, hsa-miR-6509-5p, hsa-miR-634, hsa-miR-16-2-3p, hsa-miR-519b-5p, hsa-miR-4460, hsa-miR-649, hsa-miR-6893-5p, hsa-miR-376a-5p,
hsa-miR-4749-5p, hsa-miR-4653-5p, hsa-miR-544a, hsa-miR-421, hsa-miR-630, hsa-miR-6811-3p, hsa-miR-550a-3-5p, hsa-miR-670-5p, hsa-miR-8087, hsa-miR-6819-3p, hsa-miR-510-5p, hsa-miR-3184-5p, hsa-miR-4315, hsa-miR-211-3p, hsa-miR-6126, hsa-miR-4637, hsa-miR-933, hsa-miR-4632-3p, hsa-miR-6849-5p, hsa-miR-3689f, hsa-miR-4652-5p, hsa-miR-1286, hsa-miR-487a-3p, hsa-miR-4676-3p, hsa-miR-6837-3p,
hsa-miR-4433a-3p, hsa-miR-5100, hsa-miR-376c-3p, hsa-miR-4429, hsa-miR-2114-3p, hsa-miR-99a-3p, hsa-miR-4725-5p, hsa-miR-509-3-5p, hsa-miR-4534, hsa-miR-4686, hsa-miR-487a-5p, hsa-miR-196b-5p, hsa-miR-874-5p, hsa-let-7i-5p, hsa-miR-4781-5p, hsa-miR-4436b-5p, hsa-miR-4442, hsa-miR-6826-3p, hsa-miR-4317, hsa-miR-548ao-5p, hsa-miR-6507-3p, hsa-miR-6512-3p, hsa-miR-5190, hsa-miR-376b-3p, hsa-miR-4524a-3p,
hsa-miR-183-3p, hsa-miR-4766-5p, hsa-miR-148a-5p, hsa-miR-30e-3p, hsa-miR-767-3p, hsa-miR-5587-3p, hsa-miR-6842-5p, hsa-miR-6835-3p, hsa-miR-5680, hsa-miR-6717-5p, hsa-miR-6739-3p, hsa-miR-7113-5p, hsa-miR-652-3p, hsa-miR-3173-5p, hsa-miR-4289, hsa-miR-518f-3p, hsa-miR-5699-5p, hsa-miR-520f-5p, hsa-miR-6796-3p, hsa-miR-944, hsa-miR-6086, hsa-miR-1255b-2-3p, hsa-miR-384, hsa-miR-561-5p, hsa-miR-2681-3p,
hsa-miR-5591-5p, hsa-miR-6802-3p, hsa-miR-6782-3p, hsa-miR-5088-5p, hsa-miR-3139, hsa-miR-6852-5p, hsa-miR-4659b-3p, hsa-miR-4717-3p, hsa-miR-7160-3p, hsa-miR-3927-3p, hsa-miR-6874-3p, hsa-miR-548d-3p, hsa-miR-4731-3p, hsa-miR-182-5p, hsa-miR-7849-3p, hsa-miR-423-3p, hsa-miR-4519, hsa-miR-6841-3p, hsa-miR-548ai, hsa-miR-154-5p, hsa-miR-7844-5p, hsa-miR-6768-3p, hsa-miR-4649-5p, hsa-miR-1250-3p, hsa-miR-6069,
hsa-miR-3145-3p, hsa-miR-7155-3p, hsa-miR-4706, hsa-miR-5195-5p, hsa-miR-6887-5p, hsa-miR-372-3p, hsa-miR-1236-3p, hsa-miR-4318, hsa-miR-6715a-3p, hsa-miR-3120-5p, hsa-miR-1202, hsa-miR-5000-3p, hsa-miR-4646-5p, hsa-miR-6812-5p, hsa-miR-4794, hsa-miR-133a-3p, hsa-miR-1289, hsa-miR-6134, hsa-miR-6769a-3p, hsa-miR-873-3p, hsa-miR-4633-5p, hsa-miR-571, hsa-miR-450a-2-3p, hsa-miR-3907, hsa-miR-4747-3p,
hsa-miR-7156-3p, hsa-miR-19a-5p, hsa-miR-302e, hsa-miR-122b-5p, hsa-miR-504-3p, hsa-miR-4691-5p, hsa-miR-4690-5p, hsa-miR-296-5p, hsa-miR-7159-5p, hsa-miR-6068, hsa-miR-4434, hsa-miR-6849-3p, hsa-miR-520a-3p, hsa-miR-7107-5p, hsa-miR-574-3p, hsa-miR-383-5p, hsa-miR-4427, hsa-miR-6885-3p, hsa-miR-4663, hsa-miR-890, hsa-miR-6850-3p, hsa-miR-6866-5p, hsa-miR-499b-3p, hsa-miR-8086, hsa-miR-34b-3p,
hsa-miR-4707-3p, hsa-miR-4708-3p, hsa-miR-151a-5p, hsa-miR-583, hsa-miR-4662b, hsa-miR-362-3p, hsa-miR-95-5p, hsa-miR-6511a-5p, hsa-miR-4521, hsa-miR-181c-5p, hsa-miR-2467-3p, hsa-miR-1255a, hsa-miR-4761-5p, hsa-miR-6786-5p, hsa-let-7g-5p, hsa-miR-6806-3p, hsa-miR-4714-3p, hsa-miR-4777-5p, hsa-miR-3606-5p, hsa-miR-4633-3p, hsa-miR-4290, hsa-miR-4789-5p, hsa-miR-18b-5p, hsa-miR-4748, hsa-miR-6832-3p,
hsa-miR-219a-2-3p, hsa-miR-342-3p, hsa-miR-548aj-3p, hsa-miR-3189-3p, hsa-miR-1233-5p, hsa-miR-4322, hsa-miR-3140-5p, hsa-miR-676-3p, hsa-miR-4756-5p, hsa-miR-4690-3p, hsa-miR-4644, hsa-miR-193b-3p, hsa-miR-4511, hsa-miR-511-5p, hsa-miR-574-5p, hsa-miR-4475, hsa-miR-510-3p, hsa-miR-1231, hsa-miR-3183, hsa-miR-5192, hsa-miR-7162-5p, hsa-miR-4657, hsa-miR-1185-2-3p, hsa-miR-5691, hsa-miR-4279,
hsa-miR-7108-5p, hsa-miR-338-5p, hsa-miR-6756-5p, hsa-miR-3652, hsa-miR-4296, hsa-miR-181d-3p, hsa-miR-4700-5p, hsa-miR-6510-5p, hsa-miR-587, hsa-miR-216a-5p, hsa-miR-3622a-3p, hsa-miR-6792-5p, hsa-miR-1256, hsa-miR-6758-5p, hsa-miR-205-3p, hsa-miR-874-3p, hsa-miR-6846-3p, hsa-miR-573, hsa-miR-24-1-5p, hsa-miR-2392, hsa-miR-664b-3p, hsa-miR-6769b-5p, hsa-miR-1262, hsa-miR-548h-3p, hsa-miR-127-5p,
hsa-let-7a-5p, hsa-miR-6890-3p, hsa-miR-4693-3p, hsa-miR-6809-5p, hsa-miR-7152-5p, hsa-miR-3152-3p, hsa-miR-487b-3p, hsa-miR-513c-5p, hsa-miR-4432, hsa-miR-6729-3p, hsa-miR-4677-3p, hsa-miR-206, hsa-miR-6719-3p, hsa-miR-6727-5p, hsa-miR-96-3p, hsa-miR-3616-3p, hsa-miR-6838-5p, hsa-miR-6506-3p, hsa-miR-499a-5p, hsa-miR-4455, hsa-miR-1227-5p, hsa-miR-1291, hsa-miR-1277-3p, hsa-miR-590-3p, hsa-miR-6862-3p,
hsa-miR-126-5p, hsa-miR-6879-5p, hsa-miR-6887-3p, hsa-miR-199a-5p, hsa-miR-4428, hsa-miR-4733-3p, hsa-miR-3612, hsa-miR-3155b, hsa-miR-606, hsa-miR-6742-3p, hsa-miR-6817-3p, hsa-miR-374a-3p, hsa-miR-511-3p, hsa-miR-6751-3p, hsa-miR-6817-5p, hsa-miR-31-5p, hsa-miR-559, hsa-miR-4477a, hsa-miR-365a-3p, hsa-miR-506-3p, hsa-miR-3605-5p, hsa-miR-1272, hsa-miR-4256, hsa-miR-5692b, hsa-miR-214-3p,
hsa-miR-34a-3p, hsa-miR-4755-5p, hsa-miR-4516, hsa-miR-374a-5p, hsa-miR-8078, hsa-miR-5010-5p, hsa-miR-3689a-5p, hsa-miR-4457, hsa-miR-1200, hsa-miR-92b-5p, hsa-miR-499a-3p, hsa-miR-483-5p, hsa-miR-208b-5p, hsa-miR-8068, hsa-miR-4266, hsa-miR-939-3p, hsa-miR-135b-5p, hsa-miR-1276, hsa-miR-769-3p, hsa-miR-5584-5p, hsa-miR-6806-5p, hsa-miR-5003-5p, hsa-miR-8066, hsa-miR-6729-5p, hsa-miR-548ay-5p,
hsa-miR-4441, hsa-miR-4801, hsa-miR-128-3p, hsa-miR-376c-5p, hsa-miR-6803-5p, hsa-miR-4701-5p, hsa-miR-4518, hsa-miR-6862-5p, hsa-miR-517-5p, hsa-miR-383-3p, hsa-miR-936, hsa-miR-4718, hsa-miR-1266-3p, hsa-miR-6805-5p, hsa-miR-145-5p, hsa-miR-3680-3p, hsa-miR-203b-5p, hsa-miR-6735-3p, hsa-miR-6770-5p, hsa-miR-7158-5p, hsa-miR-204-5p, hsa-miR-4689, hsa-miR-133a-5p, hsa-miR-5701, hsa-miR-4709-5p,
hsa-miR-764, hsa-miR-5088-3p, hsa-miR-885-3p, hsa-miR-3674, hsa-miR-6773-5p, hsa-miR-211-5p, hsa-miR-8080, hsa-miR-4655-5p, hsa-miR-548c-5p, hsa-miR-4507, hsa-miR-575, hsa-miR-4804-3p, hsa-miR-8057, hsa-miR-5587-5p, hsa-miR-7974, hsa-miR-122-5p, hsa-miR-6511b-3p, hsa-miR-378b, hsa-miR-4738-3p, hsa-let-7b-5p, hsa-miR-4722-3p, hsa-miR-125a-3p, hsa-miR-7155-5p, hsa-miR-195-3p, hsa-miR-3162-5p,
hsa-miR-4795-5p, hsa-let-7f-5p, hsa-miR-3196, hsa-miR-6828-3p, hsa-miR-598-5p, hsa-miR-450b-3p, hsa-miR-4536-5p, hsa-miR-127-3p, hsa-miR-4774-5p, hsa-miR-519b-3p, hsa-miR-3190-3p, hsa-miR-7110-3p, hsa-miR-3116, hsa-miR-4725-3p, hsa-miR-300, hsa-miR-548as-5p, hsa-miR-3689b-5p, hsa-miR-6732-3p, hsa-miR-3960, hsa-miR-548b-3p, hsa-miR-567, hsa-miR-5007-5p, hsa-miR-7113-3p, hsa-miR-5189-3p, hsa-miR-4684-5p,
hsa-miR-5195-3p, hsa-miR-198, hsa-miR-500b-5p, hsa-miR-518f-5p, hsa-miR-4710, hsa-miR-6130, hsa-miR-3117-5p, hsa-miR-1302, hsa-miR-1288-5p, hsa-miR-3127-3p, hsa-miR-6777-5p, hsa-miR-937-5p, hsa-miR-4437, hsa-miR-183-5p, hsa-miR-6743-5p, hsa-miR-3191-5p, hsa-miR-218-5p, hsa-miR-6834-3p, hsa-miR-30a-5p, hsa-miR-3158-5p, hsa-miR-4474-5p, hsa-miR-7843-5p, hsa-miR-532-3p, hsa-miR-6764-5p, hsa-miR-4326,
hsa-miR-28-3p, hsa-miR-376b-5p, hsa-miR-595, hsa-miR-507, hsa-miR-4764-5p, hsa-miR-3148, hsa-miR-6771-3p, hsa-miR-549a-3p, hsa-miR-16-5p, hsa-miR-1264, hsa-miR-4723-5p, hsa-miR-200c-5p, hsa-miR-509-5p, hsa-miR-4667-5p, hsa-miR-4643, hsa-miR-223-3p, hsa-miR-6070, hsa-miR-4708-5p, hsa-miR-548ad-3p, hsa-miR-6875-5p, hsa-miR-4736, hsa-miR-4529-5p, hsa-miR-3165, hsa-miR-1908-3p, hsa-miR-302d-3p,
hsa-miR-6831-5p, hsa-miR-6760-5p, hsa-miR-7975, hsa-miR-194-5p, hsa-miR-4776-3p, hsa-miR-29b-2-5p, hsa-miR-1-5p, hsa-miR-425-3p, hsa-miR-4782-3p, hsa-miR-3606-3p, hsa-miR-30b-3p, hsa-miR-539-3p, hsa-miR-4786-3p, hsa-miR-605-5p, hsa-miR-6763-3p, hsa-miR-6827-5p, hsa-miR-6824-3p, hsa-miR-8077, hsa-miR-1301-3p, hsa-miR-4753-5p, hsa-miR-4525, hsa-miR-5588-5p, hsa-miR-4251, hsa-miR-29b-1-5p, hsa-miR-6791-3p,
hsa-miR-3155a, hsa-miR-561-3p, hsa-miR-3925-3p, hsa-miR-328-3p, hsa-miR-6890-5p, hsa-miR-3651, hsa-miR-7976, hsa-miR-320b, hsa-miR-3529-3p, hsa-miR-3153, hsa-miR-181a-3p, hsa-miR-23c, hsa-miR-6072, hsa-miR-1468-3p, hsa-miR-4450, hsa-miR-6741-3p, hsa-miR-6787-5p, hsa-miR-2355-3p, hsa-miR-1208, hsa-miR-6875-3p, hsa-miR-4517, hsa-miR-4265, hsa-miR-193b-5p, hsa-miR-302c-5p, hsa-miR-580-3p,
hsa-miR-6833-3p, hsa-miR-875-5p, hsa-miR-4435, hsa-miR-5009-5p, hsa-miR-377-3p, hsa-miR-6776-3p, hsa-miR-4489, hsa-miR-876-5p, hsa-miR-548ba, hsa-miR-518d-3p, hsa-miR-5584-3p, hsa-miR-488-3p, hsa-miR-6867-5p, hsa-miR-23a-3p, hsa-miR-7702, hsa-miR-2277-3p, hsa-miR-6886-3p, hsa-miR-7854-3p, hsa-miR-3614-5p, hsa-miR-3140-3p, hsa-miR-4280, hsa-miR-5571-5p, hsa-miR-3147, hsa-miR-6757-5p, hsa-miR-450b-5p,
hsa-miR-888-5p, hsa-miR-4445-5p, hsa-miR-1180-3p, hsa-miR-5003-3p, hsa-miR-658, hsa-miR-552-3p, hsa-miR-4490, hsa-miR-4687-5p, hsa-miR-6876-5p, hsa-miR-148b-3p, hsa-miR-6884-3p, hsa-miR-6796-5p, hsa-miR-1204, hsa-miR-577, hsa-miR-6797-3p, hsa-miR-6848-5p, hsa-miR-548k, hsa-miR-6508-3p, hsa-miR-892a, hsa-miR-6783-3p, hsa-miR-33b-3p, hsa-miR-4726-3p, hsa-miR-4283, hsa-miR-576-3p, hsa-miR-6722-5p,
hsa-miR-7-5p, hsa-miR-4473, hsa-miR-5583-5p, hsa-miR-7158-3p, hsa-miR-582-5p, hsa-miR-135b-3p, hsa-miR-4768-3p, hsa-miR-6892-3p, hsa-miR-4497, hsa-miR-5580-5p, hsa-miR-370-5p, hsa-miR-454-3p, hsa-miR-1294, hsa-miR-4654, hsa-miR-1539, hsa-miR-6071, hsa-miR-3658, hsa-miR-6780b-3p, hsa-miR-30c-2-3p, hsa-miR-3928-5p, hsa-miR-3614-3p, hsa-miR-648, hsa-miR-4676-5p, hsa-miR-3621, hsa-miR-188-5p,
hsa-miR-7703, hsa-miR-642a-3p, hsa-miR-29c-3p, hsa-miR-3663-5p, hsa-miR-4719, hsa-miR-4740-5p, hsa-miR-4776-5p, hsa-miR-543, hsa-miR-885-5p, hsa-miR-3200-5p, hsa-miR-664b-5p, hsa-miR-301b-3p, hsa-miR-6879-3p, hsa-miR-654-5p, hsa-miR-3620-3p, hsa-miR-504-5p, hsa-miR-376a-3p, hsa-miR-6073, hsa-miR-3122, hsa-miR-4713-3p, hsa-miR-4648, hsa-miR-921, hsa-miR-593-3p, hsa-miR-30d-3p, hsa-miR-4270,
hsa-miR-4638-3p, hsa-miR-4791, hsa-miR-655-3p, hsa-miR-4697-3p, hsa-miR-4482-5p, hsa-miR-647, hsa-miR-5681b, hsa-miR-4433b-3p, hsa-miR-3158-3p, hsa-miR-5586-5p, hsa-miR-2115-3p, hsa-miR-5189-5p, hsa-miR-618, hsa-miR-374c-5p, hsa-miR-4418, hsa-miR-224-3p, hsa-miR-580-5p, hsa-miR-4319, hsa-miR-497-3p, hsa-miR-762, hsa-miR-4640-3p, hsa-miR-106b-3p, hsa-miR-7160-5p, hsa-miR-4311, hsa-miR-378c,
hsa-miR-761, hsa-miR-4670-5p, hsa-miR-548v, hsa-miR-106a-3p, hsa-miR-1292-5p, hsa-miR-4728-3p, hsa-miR-372-5p, hsa-miR-3199, hsa-miR-5187-5p, hsa-miR-1269b, hsa-miR-494-5p, hsa-miR-3169, hsa-miR-3923, hsa-miR-23b-3p, hsa-miR-889-3p, hsa-miR-770-5p, hsa-miR-4760-3p, hsa-miR-924, hsa-miR-4478, hsa-miR-6794-5p, hsa-miR-4740-3p, hsa-miR-4704-3p, hsa-miR-521, hsa-miR-5707, hsa-miR-323b-5p,
hsa-miR-140-3p, hsa-miR-132-3p, hsa-miR-4259, hsa-miR-3665, hsa-miR-4485-5p, hsa-miR-1915-3p, hsa-miR-1183, hsa-miR-181a-5p, hsa-miR-4785, hsa-miR-6816-5p, hsa-miR-3938, hsa-miR-4486, hsa-miR-144-3p, hsa-miR-212-3p, hsa-miR-4761-3p, hsa-let-7f-2-3p, hsa-miR-8061, hsa-miR-374c-3p, hsa-miR-10a-5p, hsa-miR-129-5p, hsa-miR-6867-3p, hsa-miR-3611, hsa-miR-3675-5p, hsa-miR-3160-5p, hsa-miR-7112-5p,
hsa-miR-142-5p, hsa-miR-4447, hsa-miR-582-3p, hsa-miR-6872-5p, hsa-miR-6771-5p, hsa-miR-4312, hsa-miR-1915-5p, hsa-miR-589-3p, hsa-miR-548au-3p, hsa-miR-4783-3p, hsa-miR-330-5p, hsa-miR-512-3p, hsa-miR-4715-3p, hsa-miR-489-3p, hsa-miR-4306, hsa-miR-1304-3p, hsa-miR-4540, hsa-miR-4694-3p, hsa-miR-154-3p, hsa-miR-548aj-5p, hsa-miR-2116-3p, hsa-miR-125b-5p, hsa-miR-1296-3p, hsa-miR-513c-3p, hsa-miR-4774-3p,
hsa-miR-4299, hsa-miR-628-3p, hsa-miR-3187-3p, hsa-miR-548ap-5p, hsa-miR-4793-3p, hsa-miR-15a-3p, hsa-miR-6827-3p, hsa-miR-197-3p, hsa-miR-3136-3p, hsa-miR-596, hsa-miR-4767, hsa-miR-6082, hsa-miR-3177-5p, hsa-miR-4668-5p, hsa-miR-758-5p, hsa-miR-4324, hsa-miR-30b-5p, hsa-miR-6761-3p, hsa-miR-4496, hsa-miR-216b-5p, hsa-miR-1257, hsa-miR-6504-5p, hsa-miR-3173-3p, hsa-miR-5697, hsa-miR-192-5p,
hsa-miR-4656, hsa-miR-548ae-3p, hsa-miR-1245a, hsa-miR-513a-5p, hsa-miR-4276, hsa-miR-539-5p, hsa-miR-130b-5p, hsa-miR-548p, hsa-miR-3180, hsa-miR-3178, hsa-miR-4482-3p, hsa-miR-4529-3p, hsa-miR-6847-5p, hsa-miR-548at-5p, hsa-miR-200a-5p, hsa-miR-19b-2-5p, hsa-miR-4458, hsa-miR-4425, hsa-miR-335-3p, hsa-miR-548am-3p, hsa-miR-8071, hsa-miR-3681-5p, hsa-miR-6765-3p, hsa-miR-5694, hsa-miR-6502-5p,
hsa-miR-196a-3p, hsa-miR-203b-3p, hsa-miR-6856-3p, hsa-miR-548az-3p, hsa-miR-26b-5p, hsa-miR-6088, hsa-miR-103a-2-5p, hsa-miR-34c-3p, hsa-miR-3146, hsa-miR-7162-3p, hsa-miR-5590-3p, hsa-miR-99b-5p, hsa-miR-4724-5p, hsa-miR-1268b, hsa-miR-664a-5p, hsa-miR-548h-5p, hsa-miR-6815-3p, hsa-miR-4741, hsa-miR-569, hsa-miR-548a-5p, hsa-miR-548f-5p, hsa-miR-186-3p, hsa-miR-892c-5p, hsa-miR-6776-5p, hsa-miR-548ae-5p,
hsa-miR-6731-5p, hsa-miR-5696, hsa-miR-1909-5p, hsa-miR-4775, hsa-miR-4524b-5p, hsa-miR-548c-3p, hsa-miR-324-5p, hsa-miR-5581-5p, hsa-miR-6814-3p, hsa-miR-627-5p, hsa-miR-219a-5p, hsa-miR-589-5p, hsa-miR-4678, hsa-miR-4635, hsa-miR-661, hsa-miR-6499-3p, hsa-miR-6752-5p, hsa-miR-6740-5p, hsa-miR-4717-5p, hsa-miR-4797-3p, hsa-miR-518e-3p, hsa-miR-422a, hsa-miR-4291, hsa-miR-1468-5p, hsa-miR-221-3p,
hsa-miR-25-5p, hsa-miR-4753-3p, hsa-miR-5708, hsa-miR-181d-5p, hsa-miR-1914-5p, hsa-miR-149-3p, hsa-miR-6514-3p, hsa-miR-548aq-5p, hsa-miR-3126-5p, hsa-miR-8072, hsa-miR-8084, hsa-miR-6826-5p, hsa-miR-3613-3p, hsa-miR-6851-3p, hsa-miR-2116-5p, hsa-miR-551b-5p, hsa-miR-3943, hsa-miR-6881-5p, hsa-miR-1324, hsa-miR-616-3p, hsa-miR-144-5p, hsa-miR-4524a-5p, hsa-miR-4802-3p, hsa-miR-3944-5p, hsa-miR-6083,
hsa-miR-382-3p, hsa-miR-631, hsa-miR-633, hsa-miR-6868-5p, hsa-miR-6857-3p, hsa-miR-412-3p, hsa-miR-3194-3p, hsa-miR-3655, hsa-miR-501-3p, hsa-miR-548t-3p, hsa-miR-6500-5p, hsa-miR-3660, hsa-miR-7161-5p, hsa-miR-542-5p, hsa-miR-3942-3p, hsa-miR-5001-5p, hsa-miR-6755-3p, hsa-miR-6821-3p, hsa-miR-3187-5p, hsa-miR-5011-3p, hsa-miR-6855-5p, hsa-miR-8052, hsa-miR-1323, hsa-miR-593-5p, hsa-miR-3133,
hsa-miR-4670-3p, hsa-miR-20a-5p, hsa-miR-493-5p, hsa-miR-3174, hsa-miR-5187-3p, hsa-miR-4463, hsa-miR-155-5p, hsa-miR-6864-5p, hsa-miR-4804-5p, hsa-miR-4720-5p, hsa-miR-6814-5p, hsa-miR-6785-5p, hsa-miR-4271, hsa-miR-202-3p, hsa-miR-3935, hsa-miR-657, hsa-miR-124-3p, hsa-miR-5705, hsa-miR-6739-5p, hsa-miR-6737-3p, hsa-miR-4653-3p, hsa-miR-4685-5p, hsa-miR-3182, hsa-miR-155-3p, hsa-miR-4688,
hsa-miR-330-3p, hsa-miR-101-5p, hsa-miR-6797-5p, hsa-miR-1268a, hsa-miR-8054, hsa-miR-1322, hsa-miR-17-5p, hsa-miR-9500, hsa-miR-6778-3p, hsa-miR-99b-3p, hsa-miR-6800-5p, hsa-miR-4495, hsa-miR-1306-5p, hsa-miR-5009-3p, hsa-miR-486-3p, hsa-miR-6775-5p, hsa-miR-548av-3p, hsa-miR-3713, hsa-miR-219a-1-3p, hsa-miR-4683, hsa-miR-224-5p, hsa-miR-3120-3p, hsa-miR-3689a-3p, hsa-miR-6499-5p, hsa-miR-6882-3p,
hsa-miR-8064, hsa-miR-129-2-3p, hsa-miR-369-3p, hsa-miR-4446-5p, hsa-miR-4669, hsa-miR-25-3p, hsa-miR-4491, hsa-miR-3940-3p, hsa-miR-105-5p, hsa-miR-6763-5p, hsa-miR-3193, hsa-miR-4733-5p, hsa-miR-4758-5p, hsa-miR-4798-3p, hsa-miR-1225-5p, hsa-miR-1271-5p, hsa-miR-1245b-3p, hsa-miR-802, hsa-miR-4781-3p, hsa-miR-620, hsa-miR-7-1-3p, hsa-miR-5008-3p, hsa-miR-4310, hsa-miR-619-5p, hsa-miR-6854-5p
